Organism: Mus musculus
Source: Alliance of Genome Resources curated wild-type expression
Aspect: anatomical structure

Genes expressed here (40):
- Bmp4 (bone morphogenetic protein 4): (TS17, RNA in situ) PMID:15680353
- Bmp7 (bone morphogenetic protein 7): (TS13, RNA in situ) PMID:10079236
- Cd44 (CD44 antigen): (TS15, immunohistochemistry) PMID:7507029; (TS17, immunohistochemistry) PMID:7507029
- Chrd (chordin): (TS13, RNA in situ) PMID:11784076
- Cxcl12 (C-X-C motif chemokine ligand 12): (TS15, RNA in situ) PMID:26755698
- Cyp26b1 (cytochrome P450, family 26, subfamily b, polypeptide 1): (TS16, RNA in situ) PMID:11520679
- Dag1 (dystroglycan 1): (TS17, immunohistochemistry) PMID:17676646
- Dlx3 (distal-less homeobox 3): (TS15, RNA in situ) PMID:10625532
- Edn1 (endothelin 1): (TS15, RNA in situ) PMID:9449664
- Fgf3 (fibroblast growth factor 3): (TS15, RNA in situ) PMID:11532923
- Fgf4 (fibroblast growth factor 4): (TS14, RNA in situ) PMID:1618140; (TS15, RNA in situ) PMID:7684245
- Fgf8 (fibroblast growth factor 8): (TS15, RNA in situ) PMID:7583127; (TS15, RNA in situ) PMID:11532923; 2 more
- Hes6 (hairy and enhancer of split 6): (TS16, RNA in situ) PMID:11044617; (TS15, RNA in situ) PMID:11044617
- Hoxa2 (homeobox A2): (TS16, immunohistochemistry) PMID:30268353
- Hoxb2 (homeobox B2): (TS15, RNA in situ) PMID:1685117; (TS15, RNA in situ) PMID:33505317
- Irf6 (interferon regulatory factor 6): (TS17, RNA in situ) PMID:16245336
- Irx1 (Iroquois homeobox 1): (TS15, RNA in situ) PMID:9486539
- Irx2 (Iroquois homeobox 2): (TS15, RNA in situ) PMID:9486539
- Irx3 (Iroquois related homeobox 3): (TS15, RNA in situ) PMID:9486539
- Jag2 (jagged 2): (TS18, RNA in situ) PMID:9486542
- Kit (Kit proto-oncogene receptor tyrosine kinase): (TS14, RNA in situ) PMID:1699718
- Map3k5 (mitogen-activated protein kinase kinase kinase 5): (TS15, RNA in situ) PMID:17602894
- Met (met proto-oncogene, receptor tyrosine kinase): (TS15, RNA in situ) PMID:8631159
- Mki67 (antigen identified by monoclonal antibody Ki 67): (TS17, immunohistochemistry) PMID:37345578
- Nkx2-3 (NK2 homeobox 3): (TS13, RNA in situ) PMID:12141427
- Nkx2-6 (NK2 homeobox 6): (TS16, RNA in situ) PMID:9486544
- Pbx1 (pre B cell leukemia homeobox 1): (TS18, immunohistochemistry) PMID:11566859
- Pbx3 (pre B cell leukemia homeobox 3): (TS17, RNA in situ) PMID:16434237
- Pitx2 (paired-like homeodomain transcription factor 2): (TS15, knock-in reporter) PMID:17166778
- Ptch1 (patched 1): (TS19, RNA in situ) PMID:15680353
- Scube3 (signal peptide, CUB domain, EGF-like 3): (TS15, knock-in reporter) PMID:20957652
- Sp5 (trans-acting transcription factor 5): (TS13, RNA in situ) PMID:11231070
- Tbx1 (T-box 1): (TS15, RNA in situ) PMID:8853987; (TS15, RNA in situ) PMID:26755698
- Tle4 (transducin-like enhancer of split 4): (TS17, RNA in situ) PMID:7490078
- Tlx1 (T cell leukemia, homeobox 1): (TS13, RNA in situ) PMID:7908826; (TS15, RNA in situ) PMID:7908826; 1 more
- Trim71 (tripartite motif-containing 71): (TS17, immunohistochemistry) PMID:20824311
- Trp63 (transformation related protein 63): (TS17, RNA in situ) PMID:21042780
- Vgll2 (vestigial like family member 2): (TS15, RNA in situ) PMID:12376544
- Wnt10b (WNT family member 10B): (TS19, RNA in situ) PMID:18364260
- Zfp704 (zinc finger protein 704): (TS19, knock-in reporter) PMID:17693064

Structure: 2nd branchial arch ectoderm
Identifier: EMAPA:16277
Parent terms: is a branchial arch ectoderm; part of 2nd branchial arch
